Cornelia de Lange syndrome
Homo sapiens, Enrichr library Rare Diseases AutoRIF Gene Lists

Set type: genes associated with a disease
Resource: https://amp.pharm.mssm.edu/geneshot/

Genes (270):
SETD5 NEXMIF ALOX15 MAK ALDH1A1 FER FRY ZHX2 SHH TLR4 STXBP1 NKX2-5 PRKN WT1 POMC CHRD PDXDC1 TWIST1 MED12 VEGFA TRIO NPHS2 ALB PLCE1 HBA1
SMTNL2 NPPA BAD POLL CFC1 ANGPT1 METAP2 BCL7B ANG GLS CEL ERG TRPS1 CHEK2 ACE PTER LARS1 COBLL1 NLGN1 TNKS LAMB2 BDNF HDAC8 AFF4 ZHX1
MLH1 MARCO STAG2 LEFTY2 ASXL1 LBR KCNQ1 MAL CPM AKAP9 GALT HAND2 NDC80 SELL WAPL APP CAV3 GJA1 ECD RAD21 CLPS CCND1 SLC39A8 HDAC1 CREBBP
STAG1 RUNX1 NF1 PDS5B NSD1 ARX PCDH19 BAZ1B GSC IRS1 SHOX2 TRIP13 PDS5A GATA2 OFD1 CARS1 WHR1 SBDS HNRNPK CDKL5 NIPBL DOLK APC GATA5 KMT2A
TFAP2B NELFE SFTPC COIL SPNS2 C6 TLR2 FBN1 STAT1 F10 SMC1A PAX2 SCD BUB1 MRPS22 KCNQ3 ATR KLF4 HAGH ANKRD11 IGF2 BOK PLA2R1 BHLHA9 SCN5A
PAPPA PTS DNAH9 THPO ATXN2 GCKR TST LPL ATRX GGT6 REN ATM SGO1 TGFB2 EP300 TAF6 MNX1 NOTCH3 TP53 MYC KCNE1 ESCO1 MACF1 SLC30A8 IL10
ABR CHAT FTO PAF1 SMC3 PIP PALM PDF HECTD4 CSF1R SMC5 STRADA NPHS1 TNF TOMM40 MOS FOXG1 ESCO2 CRABP2 HP POLE MPI SOX2 PTEN PDGFB
NRM MLXIPL CRABP1 NRXN2 CYP1B1 TBL1XR1 MECP2 MRE11 ATAD2 SMS NAALADL2 KY CDCA5 NAV1 EFS MED30 MPG KCNB1 PTPN11 SKIC2 POR MSH2 KIT CD4 EXT1
EIF3H MYBBP1A SCN1A BAX MAU2 ANK2 G6PD DDX11 H2AX BRD4 RAD1 GALE CSF1 PVR ESPL1 TBL2 INS CYP11B2 OSM SRL RAD51 SHOX EIF4G1 AVP PPP2R5B
GLA CA2 PMS2 TP53BP1 S100B CD14 MC4R STX2 DERL1 RPS6 FOXA2 SMC2 EGF CLCN2 CAST PDGFRB PELP1 CD34 NUCLEOLIN CALCA CHD7 MSH6 MSC KCNH2 MTOR
KCNH6 XRCC4 GAN GRB14 CTCF IFT122 INA TRIB1 PAH PGR TANK TBX5 SARS1 FAS NFATC2 ZNF664 CHPF MDM2 NTM SOX17
